Organism: Sus scrofa
Source: Gene Ontology annotations
Aspect: biological process
Evidence codes: IEA electronic annotation

Genes annotated directly: involved in, IEA (7):
- HEY2 (hes related family bHLH transcription factor with YRPW motif 2)
- GSK3A (glycogen synthase kinase 3 alpha)
- FOXF1 (forkhead box F1)
- NPY5R (neuropeptide Y receptor Y5)
- SFRP2 (secreted frizzled related protein 2)
- NOTCH1 (notch receptor 1)
- NPY2R (neuropeptide Y receptor Y2)

Further genes annotated to more specific terms (4):
- EDNRA (endothelin receptor type A)
- HAND1 (heart and neural crest derivatives expressed 1)
- SMAD4 (SMAD family member 4)
- TBX5 (T-box transcription factor 5)

GO term: cardiac left ventricle morphogenesis
The process in which the left cardiac ventricle is generated and organized.
Identifier: GO:0003214
Parent terms: is a cardiac ventricle morphogenesis
Child terms with annotated genes: cardiac left ventricle formation (2); left ventricular cardiac muscle tissue morphogenesis (2)
